ZNF529
Homo sapiens, miEAA, NPInter mature

microRNAs (12):
hsa-miR-138-2-3p, hsa-miR-142-3p, hsa-miR-146a-3p, hsa-miR-346, hsa-miR-379-3p, hsa-miR-410-3p, hsa-miR-4293, hsa-miR-493-5p, hsa-miR-495-3p, hsa-miR-532-3p, hsa-miR-5688, hsa-miR-96-5p
